Organism: Homo sapiens
Source: GeneSigDB
Tissue: Bladder
Study organism: Human
Platform: affy_U133A
Source paper: PMID 15520187, Table2a1

Genes (20):
- ANXA1 (annexin A1)
- ANXA3 (annexin A3)
- CALB2 (calbindin 2)
- COL13A1 (collagen type XIII alpha 1 chain)
- CXCL8 (C-X-C motif chemokine ligand 8)
- EFEMP1 (EGF-like fibulin extracellular matrix protein 1)
- EMP1 (epithelial membrane protein 1)
- EREG (epiregulin)
- FN1 (fibronectin 1)
- G0S2 (G0/G1 switch 2)
- IGFBP4 (insulin like growth factor binding protein 4)
- IGFBP6 (insulin like growth factor binding protein 6)
- LAMB3 (laminin subunit beta 3)
- LAMC2 (laminin subunit gamma 2)
- LGALS3BP (galectin 3 binding protein)
- SRGN (serglycin)
- VAMP8 (vesicle associated membrane protein 8)
- VCAN (versican)
- WNT5A (Wnt family member 5A)
- ZBED2 (zinc finger BED-type containing 2)

Signature: Bladder_Nicholson04_20genes_Gain
Table 2a Gene expression gained with increasing metastatic potential found with Affymetrix HG-U133A GeneChip array analysis of progressively more lung metastatic human bladder cancer cell lines
